Organism: Candida dubliniensis CD36
Source: Gene Ontology annotations
Aspect: cellular component
Evidence codes: IEA electronic annotation

Genes annotated directly (3):
- CD36_45440 (DNA-binding E3 ubiquitin-protein ligase): part of, IEA
- ASH2 (Ash2p): part of, IEA
- CD36_05420 (uncharacterized protein): part of, IEA

GO term: Lid2 complex
A protein complex involved in regulation of chromatin remodeling. In Schizosaccharomyces the complex contains Lid2, Ash2, Jmj3, Snt2, and Sdc1.
Identifier: GO:0048189
Parent terms: is a nuclear protein-containing complex
